cfa-miR-221
Canis lupus familiaris, miRDB v6.0

Method: targets predicted by MirTarget, scored from 50 to 100; a score above 80 is most likely real

Predicted targets, score 80 to 90 (46):
AGBL3, AIDA, ATOSA, ATXN1, BRWD3, BTG2, CD69, CEP97, DCUN1D1, DCUN1D4, DGKG, EIF3J, FMR1, FOXN2, GLDC, LOC102155960, LOC106557476, LOC479185, MIDN, MIER3, NAP1L5, NDST3, PCMTD1, PHACTR4, PLCL2,
PLEKHA5, PPIL4, PPP1R17, PPP3R1, PRPF18, RBM4B, RPF1, RRM2B, RUFY3, SAR1A, SCAI, SESN3, SGCE, SLCO1A2, SUN2, SYBU, THAP5, TMT1A, TSPAN13, VAPB, VASH1

Predicted targets, score 90 to 100 (23):
- ADAM22 (ADAM metallopeptidase domain 22)
- ARF4 (ADP ribosylation factor 4)
- C34H3orf70 (chromosome 34 C3orf70 homolog)
- DCAF12 (DDB1 and CUL4 associated factor 12)
- DDIT4 (DNA damage inducible transcript 4)
- FNDC3A (fibronectin type III domain containing 3A)
- GABRG1 (gamma-aminobutyric acid type A receptor subunit gamma1)
- GNAI3 (G protein subunit alpha i3)
- HECTD2 (HECT domain E3 ubiquitin protein ligase 2)
- HMBOX1 (homeobox containing 1)
- HNRNPH3 (heterogeneous nuclear ribonucleoprotein H3)
- HRH1 (histamine receptor H1)
- IRX5 (iroquois homeobox 5)
- LOC102156157 (zinc finger protein 660-like)
- MAPK6 (mitogen-activated protein kinase 6)
- NAA25 (N-alpha-acetyltransferase 25, NatB auxiliary subunit)
- PAIP1 (poly(A) binding protein interacting protein 1)
- RFX7 (regulatory factor X7)
- RIMS3 (regulating synaptic membrane exocytosis 3)
- RO60 (Ro60, Y RNA binding protein)
- TCF12 (transcription factor 12)
- TMCC1 (transmembrane and coiled-coil domain family 1)
- WDR35 (WD repeat domain 35)

Transcript models since retired from RefSeq, score 80 or more (105):
- XM_532230
- XM_005619841
- XM_014113433
- XM_005638426
- XM_005639913
- XM_005628184
- XM_014113492
- XM_014113102
- XM_541226
- XM_014107744
- XM_014113686
- XM_014109497
- XM_014121948
- XM_005638450
- XM_005638423
- XM_014110566
- XM_014110567
- XM_014118800
- XM_014112716
- XM_014121572
- XM_014118801
- XM_005620196
- XM_005618773
- XM_014108670
- XM_014121576
- XM_014109582
- XM_014108666
- XM_014107538
- XM_014121569
- XM_014108664
- XM_014110429
- XM_005635660
- XM_014121570
- XM_014121574
- XM_535028
- XM_536310
- XM_005641620
- XM_014108671
- XM_014113434
- XM_014107539
- XM_014113435
- XM_014110864
- XM_005635783
- XM_014113103
- XM_534592
- XM_014108665
- XM_014110095
- XM_862860
- XM_014121000
- XM_003433916
- XM_532322
- XM_003431985
- XM_847746
- XM_005628465
- XM_005641621
- XM_014121946
- XM_005617705
- XM_545352
- XM_014110563
- XM_014107540
- XM_005637074
- XM_014108667
- XM_014110564
- XM_014113101
- XM_014121001
- XM_005628183
- XM_014110079
- XM_005617404
- XM_005638449
- XM_536581
- XM_005638451
- XM_005637077
- XM_844554
- XM_014110087
- XM_538906
- XM_005628466
- XM_005640258
- XM_014109432
- XM_014121947
- XM_005628873
- XM_003639115
- XM_014121949
- XM_014121575
- XM_014107537
- XM_014113432
- XM_005637072
- XM_536371
- XM_532310
- XM_005640935
- XM_546261
- XM_014117068
- XM_014115688
- XM_014114423
- XM_535940
- XM_536590
- XM_014109430
- XM_014118510
- XM_014118799
- XM_005635784
- XM_005622561
- XM_014111149
- XM_014111710
- XM_005632156
- XM_005630164
- XM_014108668
